# fructose and mannose metabolic pathway

Organism: Rattus norvegicus
Source: Rat Genome Database Pathway Ontology annotations
Evidence codes: IEA electronic annotation; ISO sequence orthology

Those metabolic reactions involved in the synthesis, utilization and/or degradation of fructose and mannose, as depicted in the KEGG diagram.

Genes annotated directly (1):
- Aldoart2 (aldolase 1 A, retrogene 2): ISO from SMPDB

Genes annotated directly: IEA from KEGG (14):
Aldoc Fbp2 Gmppa Hk2 Hk3 Mtmr6 Mtmr7 Pfkfb2 Pfkfb3 Pfkfb4 Pfkm Pfkp Pmm2 Tpi1l2

Genes annotated directly: IEA from KEGG; ISO from SMPDB (18):
Akr1b1, Aldoa, Aldob, Fbp1, Fcsk, Fpgt, Gfus, Gmds, Gmppb, Hk1, Khk, Mpi, Pfkfb1, Pfkl, Phpt1, Pmm1, Sord, Tpi1

Identifier: PW:0000041
Parent terms: is a carbohydrate metabolic pathway
